nitric-oxide synthase regulator activity
Rattus norvegicus, Gene Ontology annotations

Binds to and modulates the activity of nitric oxide synthase.

Identifier: GO:0030235
Synonyms: nitric oxide synthase regulator activity
Parent terms: is a enzyme regulator activity
Child terms with annotated genes: nitric-oxide synthase inhibitor activity (4)
Aspect: molecular function
Evidence codes: IDA direct assay; IEA electronic annotation; ISO sequence orthology; ISS sequence or structural similarity

Genes annotated directly (8):
- AABR07013776.1: enables, IEA
- Actb (actin, beta): enables, ISO
- Akt1 (AKT serine/threonine kinase 1): enables, ISO
- Calm1 (calmodulin 1): enables, IDA PMID:20529840; IEA
- Calm2 (calmodulin 2): enables, IDA PMID:20529840; IEA
- Calm3 (calmodulin 3): enables, IDA PMID:20529840; IEA
- Dynll1 (dynein light chain LC8-type 1): enables, IDA PMID:8864115
- Hsp90aa1 (heat shock protein 90 alpha family class A member 1): enables, ISS; IEA; ISO

Further genes annotated to more specific terms (3):
Atp2b4, Cav1, Ddah1
